Relations of Homo sapiens TIA1 in curated interaction databases, through Pathway Commons

TIA1 interacts with AK1 (IntAct/BioGRID) [PMID 26496610]; ALG13 (BioGRID) [PMID 29395067]; ANG (IntAct) [PMID 28777577]; ANXA7 (BioGRID) [PMID 25461769]; ARIH2 (BioGRID) [PMID 31253590]; BCAR1 (BioGRID) [PMID 33001583]; BCOR (BioGRID) [PMID 26687479]; BMI1 (BioGRID) [PMID 24457600]; CAND1 (IntAct/BioGRID) [PMID 21145461]; CANX (BioGRID) [PMID 35271311]; CCDC47 (BioGRID) [PMID 35271311]; CDK1 (BioGRID) [PMID 35831314]; CFTR (IntAct) [PMID 36012204]; CNOT9 (IntAct) [PMID 20412057]; COPS5 (IntAct/BioGRID) [PMID 21145461]; CUL1 (IntAct/BioGRID) [PMID 21145461]; CUL2 (IntAct/BioGRID) [PMID 21145461]; CUL3 (IntAct/BioGRID) [PMID 21145461]; CUL4A (IntAct/BioGRID) [PMID 21145461]; CUL5 (IntAct/BioGRID) [PMID 21145461]; CXXC4 (IntAct/BioGRID) [PMID 26496610]; DAD1 (BioGRID) [PMID 35271311]; DAZAP1 (BioGRID) [PMID 26344197]; DCP1A (IntAct) [PMID 20412057, 24965446]; DCUN1D1 (IntAct/BioGRID) [PMID 21145461].
TIA1 interacts with DDOST (BioGRID) [PMID 35271311]; DDX20 (BioGRID) [PMID 29395067]; DDX3X (IntAct) [PMID 18596238]; DOT1L (BioGRID) [PMID 35850772]; DPPA4 (BioGRID) [PMID 26687479]; EIF4ENIF1 (BioGRID) [PMID 29395067]; ELAVL1 (HPRD) [PMID 12855701]; ELL2 (IntAct/BioGRID) [PMID 26496610]; ESR1 (BioGRID) [PMID 26487511]; ESR2 (BioGRID) [PMID 29509190]; EWSR1 (BioGRID) [PMID 29884807]; FAS (BIND) [PMID 16109372]; FASTK (BioGRID/HPRD) [PMID 7544399]; FMNL1 (BioGRID) [PMID 23182705]; FN1 (BioGRID) [PMID 19738201]; FUBP3 (BioGRID) [PMID 29395067]; G3BP1 (BioGRID) [PMID 26777405]; GABARAP (IntAct) [PMID 20562859]; GABARAPL1 (IntAct) [PMID 20562859]; GABARAPL2 (IntAct) [PMID 20562859]; GEMIN4 (BioGRID) [PMID 29395067]; GORASP2 (BioGRID) [PMID 29395067]; HABP4 (IntAct) [PMID 21771594]; HNF4A (BIND) [PMID 14988562]; HNRNPU (HPRD) [PMID 12855701].
TIA1 interacts with HSCB (IntAct/BioGRID) [PMID 28380382]; HTRA2 (BioGRID) [PMID 26344197]; ITFG1 (BioGRID) [PMID 25437307]; ITGA4 (BioGRID) [PMID 22623428]; KCTD12 (BioGRID) [PMID 29395067]; KIAA0753 (BioGRID) [PMID 29395067]; KIDINS220 (BioGRID) [PMID 29395067]; KRTCAP2 (BioGRID) [PMID 35271311]; LGALS9 (BioGRID) [PMID 31995728]; LUC7L2 (BioGRID) [PMID 26344197]; MAGT1 (BioGRID) [PMID 35271311]; MAP1LC3A (IntAct) [PMID 20562859]; MAP1LC3B (IntAct) [PMID 20562859]; MAPT (BioGRID) [PMID 27160897, 27460788]; MEN1 (BioGRID) [PMID 35850772]; MKI67 (IntAct/BioGRID) [PMID 26949251]; MLEC (BioGRID) [PMID 35271311]; MPI (BioGRID) [PMID 26344197]; MYC (BioGRID) [PMID 35013218]; MYCN (BioGRID) [PMID 35013218]; NANOG (BioGRID) [PMID 26687479]; NETO2 (IntAct/BioGRID) [PMID 26496610]; NTRK1 (BioGRID) [PMID 25921289]; OST4 (BioGRID) [PMID 35271311]; OSTC (BioGRID) [PMID 35271311].
TIA1 interacts with OTUD4 (BioGRID) [PMID 29395067]; PARK7 (IntAct) [PMID 29675578]; PCBP1 (BioGRID) [PMID 26344197]; PCBP2 (BioGRID) [PMID 26344197]; PHB1 (BioGRID) [PMID 27025967]; PIR (BioGRID) [PMID 26344197]; PITPNB (BioGRID) [PMID 26344197]; POLK (IntAct/BioGRID) [PMID 26496610]; POU5F1 (BioGRID) [PMID 26687479]; PRKN (BioGRID) [PMID 35256949]; PTBP3 (IntAct) [PMID 22575643]; R3HDM1 (BioGRID) [PMID 29395067]; RAVER1 (BioGRID) [PMID 29395067]; RBM20 (BioGRID) [PMID 29395067]; RBM33 (BioGRID) [PMID 29395067]; RC3H2 (IntAct/BioGRID) [PMID 20412057, 29395067]; RICTOR (IntAct/BioGRID) [PMID 17461779]; RIGI (BioGRID) [PMID 26344197]; RPN1 (BioGRID) [PMID 35271311]; RPN2 (BioGRID) [PMID 35271311]; RPS9 (IntAct) [PMID 17461779]; SERBP1 (IntAct) [PMID 24205981]; SF1 (IntAct) [PMID 26420826]; SMN1 (BioGRID) [PMID 29395067]; SMN2 (BioGRID) [PMID 29395067].
TIA1 interacts with SND1 (IntAct) [PMID 20643132]; SNRNP70 (IntAct) [PMID 12486009]; SNRPA (IntAct) [PMID 12486009]; SNRPC (IntAct) [PMID 12486009]; SNRPD1 (BioGRID) [PMID 26344197]; SOX2 (IntAct/BioGRID) [PMID 23667531]; SRSF3 (BioGRID) [PMID 22939629, 27381497]; STT3A (BioGRID) [PMID 35271311]; STT3B (BioGRID) [PMID 35271311]; TAGLN (IntAct) [PMID 32774160]; TDRD3 (BioGRID) [PMID 29395067]; TIAL1 (HPRD) [PMID 12855701]; TMEM258 (BioGRID) [PMID 35271311]; TOB1 (IntAct) [PMID 18377426]; TOP3B (BioGRID) [PMID 29395067]; TRIM25 (BioGRID) [PMID 31710640]; TRIM31 (BioGRID) [PMID 34650049]; TRIM67 (BioGRID) [PMID 36215168]; TXNL1 (BioGRID) [PMID 29395067]; UBQLN2 (BioGRID) [PMID 30442662, 33277362]; UPF1 (BioGRID) [PMID 29395067]; USP11 (BioGRID) [PMID 29395067]; VCAM1 (IntAct/BioGRID) [PMID 19738201, 22623428]; WBP4 (IntAct/BioGRID) [PMID 28838205]; WDCP (BioGRID) [PMID 29395067].
TIA1 interacts with WDR6 (BioGRID) [PMID 19910486]; YBX1 (IntAct) [PMID 24965446]; ZRANB1 (BioGRID) [PMID 35944360].